Organism: Xenopus laevis
Source: Gene Ontology annotations
Aspect: biological process
Evidence codes: IEA electronic annotation

Genes annotated directly (1):
- pik3cg.S (phosphatidylinositol-4,5-bisphosphate 3-kinase catalytic subunit gamma S homeolog): acts upstream of or within, IEA

GO term: sphingosine-1-phosphate receptor signaling pathway
A G protein-coupled receptor signaling pathway initiated by sphingosine-1-phosphate binding to its receptor on the surface of a cell, and ending with the regulation of a downstream cellular process, e.g. transcription.
Identifier: GO:0003376
Synonyms: S1P receptor signaling pathway; S1P-activated G-protein coupled receptor signaling pathway; S1P-activated GPCR signaling pathway; S1P-stimulated signal transduction pathway
Parent terms: is a G protein-coupled receptor signaling pathway; is a sphingolipid mediated signaling pathway
